# mmu-miR-2136

Organism: Mus musculus
Source: DIANA-TarBase v9

Targets supported by HITS-CLIP (7):
H3f3b Pak2 Pptc7 Rars1 Rpl23 Satb1 Zmiz1
